Osteogenesis imperfecta type 2
Homo sapiens, Orphanet rare diseases and associated genes

A lethal type of osteogenesis imperfecta (OI) characterized by increased bone fragility, low bone mass and susceptibility to bone fractures and presenting with multiple rib and long bone fractures at birth, marked deformities, broad long bones, low density skull on X-ray, and dark sclera.

Identifier: ORPHA:216804
Parent terms: is a Osteogenesis imperfecta; is a Rare disorder with pigmented sclera

Associated genes (6):
- P3H1 (prolyl 3-hydroxylase 1): disease-causing germline mutation(s), PMID:21438135
- COL1A2 (collagen type I alpha 2 chain): disease-causing germline mutation(s), PMID:21438135 PMID:20301472
- CRTAP (cartilage associated protein): disease-causing germline mutation(s), PMID:21438135
- COL1A1 (collagen type I alpha 1 chain): disease-causing germline mutation(s), PMID:21438135 PMID:20301472
- PPIB (peptidylprolyl isomerase B): disease-causing germline mutation(s), PMID:21438135
- MESD (mesoderm development LRP chaperone): disease-causing germline mutation(s) (loss of function), PMID:33596325 PMID:31564437
